Organism: Mus musculus
Source: miEAA, miRPathDB GO Biological process mature

microRNAs (9):
mmu-miR-1191b-3p, mmu-miR-1224-5p, mmu-miR-130a-3p, mmu-miR-130b-3p, mmu-miR-301a-3p, mmu-miR-3079-5p, mmu-miR-34b-3p, mmu-miR-466f-5p, mmu-miR-7650-3p

microRNA set: phototransduction visible light
